Gene set: Pseudohypoaldosteronism type 1 autosomal dominant
Species: Homo sapiens
Database: Enrichr library Rare Diseases GeneRIF ARCHS4 Predictions
Set type: genes associated with a disease
Resource: https://www.ncbi.nlm.nih.gov/gene/about-generif

Genes (200):
ALS2CL, AQP2, AQP3, ARFGEF2, ARHGEF12, ARHGEF16, ARHGEF34P, ARHGEF37, ARHGEF5, ATP1A1, ATP2C2, ATP6V0A4, ATP8B1, B3GNT3, B4GALNT3, BACE2, BAIAP2L1, BCAM, BICDL2, C1orf116, C9orf152, CAMSAP3, CAPN9, CAST, CBLC,
CDC42BPG, CDC50B, CDH1, CDH16, CDH17, CDS1, CDX1, CDX2, CEACAM5, CEP170B, CGN, CLCNKA, CLCNKB, CLDN3, CLDN7, CLDN8, CLMN, CMTM4, CNNM4, CNOT12, COBL, COBLL1, CRYBA2, CTNND1, CUBN,
CYB561, CYS1, DNM2, DSG2, DSP, ECHDC2, EGF, EHF, ELF3, ELMO3, ENTPD5, ENTPD8, EPB41L4B, EPCAM, EPN1, EPS8L1, EPS8L2, EPS8L3, ERBB3, ESRP2, F11R, FABP1, FAM3D, FCGBP, FLNB,
FUT3, FXYD3, GNA11, GPA33, GPRC5A, GRHL2, HNF4A, HSD11B2, INF2, IRF6, ITPR3, JUP, KCNJ16, KIAA1671, KLF5, KRT19, KRT20, LAD1, LAMA5, LGALS3BP, LGALS4, LMO7, LMTK2, LRP5, LSR,
MAL2, MALL, MAP7, MINK1, MISP, MST1L, MST1R, MT-ND5, MUC1, MUC15, MUC20, MUC4, MYH14, MYO1D, MYO5B, NAT8, NCOR2, NHSL3, NR3C2, NUDT4, NUMA1, OGDH, PAK6, PATJ, PCDH1,
PCK1, PKHD1, PKP3, PLEKHG6, PLS1, PLXNB1, PLXNB2, POF1B, PPIP5K1, PPL, PPP1R16A, PROM2, PRR15, PRR15L, PRSS22, PRSS8, PTPN3, PTPRF, PTPRH, RAB25, RAP1GAP, RBM47, RPL5P30, RRBP1, RREB1,
SACK1E, SACK1H, SCNN1A, SDCBP2, SERINC2, SH3D19, SH3GLB2, SHROOM3, SIPA1L3, SLC12A1, SLC12A7, SLC22A12, SLC22A23, SLC22A6, SLC22A8, SLC26A3, SLC34A1, SLC34A3, SLC44A4, SLC60A1, SLC9A3, SOWAHB, SPINT1, SRCAP, SRRM2,
ST14, ST6GALNAC1, TACSTD2, TBC1D8, TFCP2L1, TFF3, TJP2, TJP3, TMC4, TMEM184A, TMEM45B, TMEM54, TMEM63A, TMEM72, TNRC18, TRIM3, TSPAN1, TSPAN8, UMOD, USH1C, VPS13D, VWA1, WFS1, WWC1, ZG16
